Gene set: Phenacetin
Species: Homo sapiens
Database: Harmonizome dataset CTD Gene-Chemical Interactions
Link: http://ctdbase.org/detail.go?type=chem&acc=D010615
Set type: chemical
Association: gene-chemical associations by manual literature curation
Measurement: association by literature curation

Genes (14):
SLC22A9, CYP1A1, PTGS1, CYP2E1, PEPD, CYP46A1, SLC22A7, UGT1A1, HMOX1, SLC22A6, CYP1A2, SLC22A11, AADAC, XPA
